myoseptum
Danio rerio, Alliance of Genome Resources curated wild-type expression

Identifier: ZFA:0001089
Synonyms: myocommata; myosepta
Parent terms: is a anatomical entity; is a acellular anatomical structure; part of myotome
Child terms with annotated genes: vertical myoseptum (47); horizontal myoseptum (29)
Aspect: zebrafish anatomy

Genes expressed here (55):
- pxna (paxillin a): (Pharyngula:Prim-15, immunohistochemistry) PMID:20566368; (Pharyngula:Prim-5, immunohistochemistry) PMID:20566368
- phb1 (prohibitin 1): (Pharyngula:Prim-25, RNA in situ); (Pharyngula:Prim-15, RNA in situ)
- col6a3 (collagen, type VI, alpha 3): (Hatching:Long-pec, RNA in situ) PMID:31882701
- unc45b (unc-45 myosin chaperone B): (Segmentation:14-19 somites, immunohistochemistry) PMID:24613615; (Segmentation:10-13 somites, immunohistochemistry) PMID:24613615; 1 more
- brinp2 (BMP/retinoic acid inducible neural specific 2): (Pharyngula:Prim-5, RNA in situ) PMID:25981450
- itga7 (integrin subunit alpha 7): (Larval:Protruding-mouth, RNA in situ) PMID:22859503
- dysf (dysferlin, limb girdle muscular dystrophy 2B (autosomal recessive)): (Larval:Day 4, immunohistochemistry) PMID:21893049
- scxa (scleraxis bHLH transcription factor a): (Hatching:Long-pec, RNA in situ) PMID:24803652
- fxr1 (FMR1 autosomal homolog 1): (Adult, immunohistochemistry) PMID:15326209; (Pharyngula:Prim-5, immunohistochemistry) PMID:15326209
- lama4 (laminin subunit alpha 4): (Larval:Protruding-mouth, RNA in situ) PMID:22859503; (Larval:Protruding-mouth, RNA in situ) PMID:21246659
- col6a4b: (Larval:Protruding-mouth, RNA in situ) PMID:26362255
- col22a1 (collagen, type XXII, alpha 1): (Larval:Day 5, immunohistochemistry) PMID:35278627
- clec3bb (C-type lectin domain family 3, member Bb): (Hatching:Long-pec, RNA in situ) PMID:39741296; (Pharyngula:Prim-5, RNA in situ) PMID:39741296
- cxcl12a (C-X-C motif chemokine ligand 12a): (Pharyngula:Prim-15, RNA in situ) PMID:25600875; (Pharyngula:High-pec, RNA in situ) PMID:25600875; 3 more
- ccdc80l1 (coiled-coil domain containing 80 like 1): (Segmentation:14-19 somites, RNA in situ) PMID:22384085
- mmp14a (matrix metallopeptidase 14a (membrane-inserted)): (Pharyngula:Prim-5, RNA in situ) PMID:23326364; (Hatching:Long-pec, RNA in situ) PMID:23326364
- tpm2 (tropomyosin 2 (beta)): (Pharyngula:Prim-25, RNA in situ); (Pharyngula:Prim-15, RNA in situ)
- mmp14b (matrix metallopeptidase 14b (membrane-inserted)): (Pharyngula:Prim-5, RNA in situ) PMID:23326364
- fras1 (Fraser extracellular matrix complex subunit 1): (Pharyngula:Prim-15, immunohistochemistry) PMID:24232570; (Hatching:Long-pec, immunohistochemistry) PMID:24232570
- qki2 (QKI, KH domain containing, RNA binding 2): (Pharyngula:Prim-25, RNA in situ); (Pharyngula:Prim-15, RNA in situ)
- xirp2a (xin actin binding repeat containing 2a): (Hatching:Long-pec, RNA in situ) PMID:24803652; (Larval:Protruding-mouth, RNA in situ) PMID:19097072; 1 more
- col18a1a (collagen type XVIII alpha 1 chain a): (Pharyngula:Prim-5, RNA in situ) PMID:19895802; (Hatching:Long-pec, RNA in situ) PMID:19895802
- dag1 (dystroglycan 1): (Hatching:Long-pec, immunohistochemistry) PMID:23768512; (Hatching:Long-pec, immunohistochemistry) PMID:21317159; 3 more
- lamb2 (laminin subunit beta 2): (Juvenile:Days 45-89, RNA in situ) PMID:21246659
- col1a1b (collagen, type I, alpha 1b): (Larval:Day 4, RNA in situ) PMID:26876635
- lamb1a (laminin subunit beta 1a): (Hatching:Long-pec, RNA in situ) PMID:21246659; (Larval:Protruding-mouth, RNA in situ) PMID:21246659
- wnt11f2 (wnt 11, family member 2): (Pharyngula:Prim-25, RNA in situ) PMID:21756345
- hspg2 (heparan sulfate proteoglycan 2): (Pharyngula:Prim-5, immunohistochemistry) PMID:18426981; (Larval:Day 5, RNA in situ) PMID:18426981
- lamc1 (laminin subunit gamma 1): (Juvenile:Days 45-89, RNA in situ) PMID:21246659
- mmp11b (matrix metallopeptidase 11b): (Hatching:Long-pec, immunohistochemistry) PMID:31816958; (Larval:Protruding-mouth, immunohistochemistry) PMID:31816958; 1 more
- tnmd (tenomodulin): (Larval:Day 4, RNA in situ) PMID:24803652
- mmp2 (matrix metallopeptidase 2): (Hatching:Long-pec, RNA in situ) PMID:23326364; (Pharyngula:Prim-5, RNA in situ) PMID:23326364; 1 more
- en1b (engrailed homeobox 1b): (Pharyngula:Prim-25, RNA in situ); (Pharyngula:Prim-15, RNA in situ)
- hhatlb (hedgehog acyltransferase like, b): (Pharyngula:Prim-25, RNA in situ); (Pharyngula:Prim-15, RNA in situ)
- lamc3 (laminin subunit gamma 3): (Hatching:Long-pec, RNA in situ) PMID:21246659; (Larval:Protruding-mouth, RNA in situ) PMID:21246659
- mmp15b (matrix metallopeptidase 15b): (Pharyngula:Prim-25, RNA in situ) PMID:22684036; (Hatching:Long-pec, RNA in situ) PMID:22684036
- myhz1.1 (myosin, heavy polypeptide 1.1, skeletal muscle): (Juvenile:Days 45-89, RNA in situ) PMID:21246659
- acbd4 (acyl-CoA binding domain containing 4): (Pharyngula:Prim-25, RNA in situ); (Pharyngula:Prim-15, RNA in situ)
- col1a2 (collagen, type I, alpha 2): (Larval:Day 4, RNA in situ) PMID:24803652; (Larval:Day 4, RNA in situ) PMID:26876635
- ilk (integrin linked kinase): (Segmentation:14-19 somites, immunohistochemistry) PMID:24613615; (Segmentation:20-25 somites, immunohistochemistry) PMID:24613615; 1 more
- ifi44a7 (interferon induced protein 44a7): (Larval:Days 7-13, RNA in situ)
- nid1a (nidogen 1a): (Larval:Day 4, RNA in situ) PMID:29169924
- vwa2 (von Willebrand factor A domain containing 2): (Pharyngula:Prim-5, immunohistochemistry) PMID:19861176; (Larval:Day 5, immunohistochemistry) PMID:19861176; 4 more
- chsy1 (chondroitin sulfate synthase 1): (Pharyngula:Prim-5, RNA in situ) PMID:21129728
- col12a1a (collagen, type XII, alpha 1a): (Larval:Day 5, immunohistochemistry) PMID:35278627; (Larval:Protruding-mouth, RNA in situ) PMID:18983916
- col6a4a (collagen, type VI, alpha 4a): (Hatching:Long-pec, RNA in situ) PMID:26362255
- dmd (dystrophin): (Segmentation:14-19 somites, RNA in situ) PMID:26083378; (Larval:Protruding-mouth, immunohistochemistry) PMID:19648401; 3 more
- myl13 (myosin, light chain 13): (Pharyngula:Prim-15, RNA in situ); (Pharyngula:Prim-25, RNA in situ)
- tnni4b.3 (troponin I4b, tandem duplicate 3): (Pharyngula:Prim-25, RNA in situ); (Pharyngula:Prim-15, RNA in situ)
- flot1b (flotillin 1b): (Pharyngula:Prim-15, RNA in situ) PMID:15690489
- kcnk10a (potassium two pore domain channel subfamily K member 10a): (Larval:Protruding-mouth, RNA in situ) PMID:21963410
- col1a1a (collagen, type I, alpha 1a): (Larval:Day 4, RNA in situ) PMID:26876635
- comp (cartilage oligomeric matrix protein): (Larval:Protruding-mouth, immunohistochemistry) PMID:36452329; (Adult, immunohistochemistry) PMID:36452329
- hk1 (hexokinase 1): (Pharyngula:Prim-5, RNA in situ) PMID:29913146
- col6a2 (collagen, type VI, alpha 2): (Larval:Protruding-mouth, RNA in situ) PMID:26362255; (Hatching:Long-pec, RNA in situ) PMID:31882701

Further genes annotated to more specific terms (53):
- tncb (tenascin Cb)
- dre-mir-19b (microRNA 19b)
- tln1 (talin 1)
- anos1b (anosmin 1b)
- pomt2 (protein-O-mannosyltransferase 2)
- matn4 (matrilin 4)
- dpm3 (dolichyl-phosphate mannosyltransferase subunit 3, regulatory)
- large1 (LARGE xylosyl- and glucuronyltransferase 1)
- grna (granulin a)
- uox (urate oxidase)
- fignl1 (fidgetin like 1)
- hspb9l (heat shock protein, alpha-crystallin-related, b9-like)
- camk2d1 (calcium/calmodulin dependent protein kinase II delta 1)
- chrna1 (cholinergic receptor nicotinic alpha 1 subunit)
- en1a (engrailed homeobox 1a)
- plce1 (phospholipase C, epsilon 1)
- tek (TEK tyrosine kinase, endothelial)
- notum2 (notum pectinacetylesterase 2)
- scxb (scleraxis bHLH transcription factor b)
- col15a1b (collagen, type XV, alpha 1b)
- ptk2ab (protein tyrosine kinase 2ab)
- twist1a (twist family bHLH transcription factor 1a)
- ccbe1 (collagen and calcium binding EGF domains 1)
- vegfc (vascular endothelial growth factor c)
- itgbl1 (integrin subunit beta like 1)
- lama2 (laminin subunit alpha 2)
- igsf11 (immunoglobulin superfamily member 11)
- dtnba (dystrobrevin, beta a)
- pxnb (paxillin b)
- ptch2 (patched 2)
- nphp3 (nephronophthisis 3)
- sgcg (sarcoglycan, gamma)
- dpm2 (dolichyl-phosphate mannosyltransferase subunit 2, regulatory)
- myl2a (myosin, light chain 2a, regulatory, cardiac, slow)
- nuak1b (NUAK family, SNF1-like kinase, 1b)
- dpm1 (dolichyl-phosphate mannosyltransferase subunit 1, catalytic)
- fktn (fukutin)
- en2a (engrailed homeobox 2a)
- wif1 (wnt inhibitory factor 1)
- adamts16 (ADAM metallopeptidase with thrombospondin type 1 motif, 16)
- pomt1 (protein-O-mannosyltransferase 1)
- lyve1b (lymphatic vessel endothelial hyaluronic receptor 1b)
- adamts14 (ADAM metallopeptidase with thrombospondin type 1 motif, 14)
- smyhc1 (slow myosin heavy chain 1)
- mmp11a (matrix metallopeptidase 11a)
- hmcn2 (hemicentin 2)
- pomgnt1 (protein O-linked mannose N-acetylglucosaminyltransferase 1 (beta 1,2-))
- col6a1 (collagen, type VI, alpha 1)
- cxcr4b (C-X-C motif chemokine receptor 4b)
- cdkl5 (cyclin dependent kinase like 5)
- dre-mir-19a (microRNA 19a)
- mmp9 (matrix metallopeptidase 9)
- twist3 (twist3)
